Organism: Drosophila melanogaster
Source: FlyBase gene groups

Members (5):
Pc, ph-d, ph-p, Sce, Su(z)2

Gene group: Polycomb repressive complex 1, su(z)2 variant (PRC1-VAR)
Identifier: FBgg0001860
Parent terms: subgroup of Chromatin modifying complexes (CHR-MOD-C); subgroup of Polycomb group complexes (PCG-C)
